# HP_ABNORMAL_CIRCULATING_HAPTOGLOBIN_CONCENTRATION

Organism: Homo sapiens
Source: MSigDB 2026.2.Hs, Human Phenotype Ontology

Abnormal circulating haptoglobin concentration. Any deviation from the normal concentration of haptoglobin in the blood circulation. []

Members (18):
RNF31 KLF1 ALDOA KIF23 RHAG RHCE XK PKLR C1GALT1C1 UROS ABCG8 HMOX1 SLC4A1 RHD GATA1 SLC2A1 PIGA CBLIF

Exact source: HP:0020179
